mating projection membrane
Nakaseomyces glabratus CBS 138, Gene Ontology annotations

The portion of the plasma membrane surrounding a mating projection, the projection formed by unicellular fungi in response to mating pheromone.

Identifier: GO:0070250
Parent terms: is a cell projection membrane; part of mating projection
Aspect: cellular component
Evidence codes: IEA electronic annotation

Genes annotated directly (2):
- STE2 (alpha-factor pheromone receptor STE2): located in, IEA
- CAGL0G02827g: located in, IEA
